TG(18:0/22:5(7Z,10Z,13Z,16Z,19Z)/18:4(6Z,9Z,12Z,15Z))
Homo sapiens, Harmonizome dataset HMDB Metabolites of Enzymes

Link: http://www.hmdb.ca/metabolites/HMDB45418
Set type: metabolite
Association: protein-metabolite associations by manual literature curation
Measurement: association by literature curation

Genes (34):
CD36, PNPLA3, APOE, MOGAT1, PNLIPRP2, PNLIPRP1, PNPLA4, APOB, APOA4, CEL, PLB1, CES1, LIPF, LPL, MGLL, CPT1B, APOA5, MTTP, CPT1A, DGAT2, MOGAT3, P4HB, APOA1, DGAT1, CETP,
APOC3, CPT2, LIPA, LIPC, PNLIP, SLC27A1, LIPG, LIPE, MOGAT2
